Cell type: Retinal ganglion cells
Species: Homo sapiens
Database: PanglaoDB
Organ: Brain
Germ layer: Ectoderm

Canonical markers (5):
ISL1, POU4F1, POU4F2, RBPMS, SLC17A6

Other markers (64):
ABLIM3, AKAP7, ATF6B, BARHL2, BBC3, BTBD10, CACNB3, CCDC184, CDK14, CHRNA6, CHRNB3, CPNE4, CPNE5, CSDC2, DCTN1, DNER, DPP10, DTX1, EFNA3, EVC2, FBXO44, FGF12, FXYD7, GALNT14, GALNT9,
GALNTL6, GGT7, GPHN, GRIP1, HPCA, IGLON5, IRX5, IRX6, KCTD8, KLHDC8A, LHFPL5, MAB21L2, MTUS2, NARF, NEFM, NELL1, NGF, NHLH2, NKAIN3, POU6F2, PRKCA, RBPMS2, RNU1-1, RTN2, SCAPER,
SHD, SIX6, SLC29A4, SMIM18, SNCG, SNX16, SRRM3, STOML1, SYT16, THEM4, TMEM163, TOX2, TTLL1, YDJC
